Organism: Homo sapiens
Source: ChEA3 tissue library, liver
Content: genes co-expressed with the factor in samples of this tissue

Co-expressed genes (300):
TPP2, MIER1, EPS15, FOXN2, SMC5, CEP120, ITCH, PPM1A, MAP3K2, SCYL2, PPP4R3B, PTAR1, SMAD4, YTHDC2, GABPA, BACH1, LYSMD3, QKI, CREBRF, MORC3, ICE2, ZDHHC17, CPEB4, BNIP2, ERBIN,
C9orf72, CCNT2, TBCEL, TMX3, TRAPPC8, SS18, SENP6, DICER1, DDX6, UBE3A, XRN1, TENT2, SCAF11, VCPIP1, LTN1, C2CD5, PJA2, AFTPH, LIN7C, USP47, N4BP2L2, WASHC4, UBR3, MON2, REV1,
TBC1D23, DCUN1D1, CGGBP1, RYBP, LMBRD2, MBTD1, KLHL15, TBC1D15, LIN54, MEF2A, TRPM7, ERI2, ZBTB33, SECISBP2L, ZNF148, DCUN1D4, BIRC2, STXBP3, ZMYND11, EPM2AIP1, USP38, LARP4, USP12, ZBTB44, KDM7A,
IPO8, ETNK1, NHLRC2, FHIP2A, ZNF770, RC3H1, STAM2, KLF3, CSNK1G3, PPP3R1, ABHD18, SENP7, CHD1, IKZF5, MAPK8, RICTOR, ZDHHC21, KLHL24, PANK3, PCGF5, SLC25A46, PUM2, ATM, SOCS6, SIKE1,
FBXL4, CMTR2, USP33, RMND5A, ATP13A3, RBM27, ALG10B, FCHO2, PCF11, FNIP1, RABEP1, LCOR, RP11-835E18.4, MTREX, AKAP11, ARHGEF12, STRN, UBR2, ZKSCAN8, CARF, CTDSPL2, SHOC2, PRKAA1, ALS2, VWA8,
KRIT1, ZBTB11, MARCHF7, OPA1, CEP57, BLTP3B, SCML1, VPS36, ATG2B, ZNF654, FAM76B, GEN1, ATE1, SPG11, OTUD4, MARCHF1, ACAP2, TRAPPC11, XPO4, BICRAL, RELCH, LNPEP, FRMD4B, RNF138, ABCE1,
MKLN1, UHMK1, NPAT, RP11-632K20.7, LRRC40, GTF2A1, PKN2, DPP8, TRIM33, TTC14, LMAN1, RSBN1, RP3-468K18.6, CTC-493P15.2, OGA, WAPL, HOOK1, CCDC39, KPNA1, FNIP2, KRR1, TASOR, UBE2W, GNAQ, PDS5A,
LARP1B, TRMT1L, CARNMT1, NUP50, ZMYM6, SLC25A40, SMC6, RALGPS2, HIPK3, DMXL1, DDI2, YPEL2, CCP110, COL25A1, LEPR, CEPT1, FBXW7, TMEM161B, MIB1, ARL5B, KAT2B, SP3, USP16, MINDY3, LUC7L2,
GPBP1L1, PDS5B, CEP192, CNOT6L, FBXL3, PLSCR4, USP6NL, CLK4, UBA6, FNDC3A, PCM1, SLAIN2, ATP11B, PRKAR1A, ZNF121, ANTXR2, IRAK4, TNKS2, PRP4K, PIK3C3, WDR26, DCP2, VPS13C, ZNF641, CHUK,
RBM26, HYCC2, SMARCAD1, HCFC2, SEPTIN14, ZCCHC2, EXOC5, THUMPD1, POT1, PICALM, NCOA3, RMP64, N4BP2L1, UFL1, KIAA1143, KLHL8, FGFR1OP2, CPED1, GAB1, POLK, TMED8, RBMXL1, ZYG11B, WDR7, RO60,
SEH1L, SLC30A1, ZFYVE16, PDLIM5, KLF12, TAPT1, PHC3, DNAJB14, SMAD5, CLPX, ZBTB41, PCMTD2, PPIP5K2, WEE1, CMPK1, SLC30A9, ZNF721, CBR4, KATNAL1, SLC40A1, RB1CC1, ZBTB37, CERT1, ZNF655, REST,
SLK, OSBPL8, ZNF644, SLF2, CEP44, MTMR10, POLR2M, PI4K2B, DIS3, ATL2, NUP58, IREB2, TRMT13, MBNL2, HBP1, DCLRE1A, ZNF507, AZIN1, PIKFYVE, LIG4, ZZZ3, DYRK1A, NEK1, ZNF326, ATF2

Transcription factor: ZNF24 (zinc finger protein 24)
